lung small cell carcinoma
Rattus norvegicus, Rat Genome Database disease ontology annotations

A lung carcinoma that has material basis in primitive-appearing cells that are smaller than normal cells and is located in the lung.

Identifier: DOID:5409
Synonyms: oat cell carcinoma of lung; oat cell lung cancer; small cell cancer of the lung; small cell carcinoma of lung; small cell lung cancer; small cell neuroendocrine carcinoma
Parent terms: is a small cell carcinoma; is a neuroendocrine carcinoma; is a bronchus carcinoma; is a lung carcinoma
Child terms with annotated genes: lung oat cell carcinoma (1)
Evidence codes: ISO sequence orthology

Genes annotated directly (90):
- Ndrg1 (N-myc downstream regulated 1): ISO from CTD PMID:15341671
- Acvr1b (activin A receptor type 1B): ISO PMID:33880365
- Cntnap2 (contactin associated protein 2): ISO from CTD PMID:22941189
- Apoc3 (apolipoprotein C3): treatment, ISO PMID:26996551
- Grm8 (glutamate metabotropic receptor 8): ISO from CTD PMID:22941189
- E2f1 (E2F transcription factor 1): ISO PMID:11313916 | disease progression, ISO PMID:24755270 | treatment, ISO PMID:23792570
- Kit (KIT proto-oncogene receptor tyrosine kinase): ISO from CTD PMID:15499612
- Itgb1 (integrin subunit beta 1): disease progression, ISO PMID:21063403 | treatment, ISO PMID:12168902
- Adcy1 (adenylate cyclase 1): ISO from CTD PMID:22941189
- Chrna5 (cholinergic receptor nicotinic alpha 5 subunit): ISO PMID:20124469
- Cdkn1b (cyclin-dependent kinase inhibitor 1B): ISO PMID:9500468
- Ptk2 (protein tyrosine kinase 2): ISO PMID:20802517 | disease progression, ISO PMID:21800286
- Lyrm9 (LYR motif containing 9): ISO from CTD PMID:22941189
- Satb2 (SATB homeobox 2): ISO from CTD PMID:22941189
- Mthfr (methylenetetrahydrofolate reductase): severity, ISO PMID:17533396
- Mtor (mechanistic target of rapamycin kinase): disease progression, ISO PMID:28280736
- Xpo5 (exportin 5): severity, ISO PMID:24648983
- Elavl2 (ELAV like RNA binding protein 2): ISO from CTD PMID:22941189
- Epha7 (Eph receptor A7): ISO from CTD PMID:22941188
- Rassf8 (Ras association domain family member 8): ISO from CTD PMID:22941189
- Rictor (RPTOR independent companion of MTOR, complex 2): severity, ISO PMID:27863413; ISO PMID:31454632
- Lamb3 (laminin subunit beta 3): ISO PMID:12855645
- Foxa1 (forkhead box A1): disease progression, ISO PMID:22383183
- Eef2 (eukaryotic translation elongation factor 2): ISO PMID:24589652
- Ttr (transthyretin): ISO PMID:26943652
- Grp (gastrin releasing peptide): disease progression, ISO PMID:30146822
- Chek2 (checkpoint kinase 2): ISO from ClinVar
- Apoa1 (apolipoprotein A1): treatment, ISO PMID:26996551
- Axin2 (axin 2): disease progression, ISO PMID:30346805
- Lamc2 (laminin subunit gamma 2): ISO PMID:12855645
- Bclaf1 (BCL2-associated transcription factor 1): ISO from CTD PMID:22941189
- Kdm6a (lysine demethylase 6A): ISO PMID:31199602
- Chrna3 (cholinergic receptor nicotinic alpha 3 subunit): ISO PMID:20124469 | susceptibility, ISO PMID:22280835
- Pik3r1 (phosphoinositide-3-kinase regulatory subunit 1): disease progression, ISO PMID:28280736
- Egfr (epidermal growth factor receptor): ISO from CTD PMID:20837450
- Skp2 (S-phase kinase associated protein 2): ISO PMID:12107105
- Max (MYC associated transcriptional regulator X): ISO PMID:24362264
- Grik3 (glutamate ionotropic receptor kainate type subunit 3): ISO from CTD PMID:22941189
- Csf1r (colony stimulating factor 1 receptor): exacerbates, ISO PMID:1390197
- Pbrm1 (polybromo 1): disease progression, ISO PMID:29748005
- Ccnd1 (cyclin D1): disease progression, ISO PMID:29739297
- Dip2c (Dip2 acetate--CoA ligase C): ISO from CTD PMID:22941189
- Smarca4 (SWI/SNF related BAF chromatin remodeling complex subunit ATPase 4): ISO from CTD PMID:26343384
- Col4a2 (collagen type IV alpha 2 chain): ISO from CTD PMID:22941189
- Dnmt3b (DNA methyltransferase 3 beta): susceptibility, ISO PMID:15528220
- Tp73 (tumor protein p73): ISO PMID:26168399
- Slit2 (slit guidance ligand 2): ISO from CTD PMID:22941188
- Sox2 (SRY-box transcription factor 2): ISO from CTD PMID:22941189
- Rb1 (RB transcriptional corepressor 1): ISO from ClinVar PMID:10486322; ISO from CTD PMID:22941188
- Kmt2d (lysine methyltransferase 2D): ISO PMID:28007623; ISO PMID:29627316; ISO PMID:29748005 | disease progression, ISO PMID:27873319
- Chrnb4 (cholinergic receptor nicotinic beta 4 subunit): ISO PMID:20124469
- Cyp24a1 (cytochrome P450, family 24, subfamily a, polypeptide 1): susceptibility, ISO PMID:31264381
- Chrna9 (cholinergic receptor nicotinic alpha 9 subunit): susceptibility, ISO PMID:22280835
- Kmt2a (lysine methyltransferase 2A): ISO from CTD PMID:22941188
- Myc (MYC proto-oncogene, bHLH transcription factor): disease progression, ISO PMID:28089889
- Id2 (inhibitor of DNA binding 2): ISO from CTD PMID:23582323
- Rarb (retinoic acid receptor, beta): ISO PMID:29851970
- Plscr4 (phospholipid scramblase 4): ISO from CTD PMID:22941189
- Rad52 (RAD52 DNA repair protein): susceptibility, ISO PMID:26629180 | treatment, ISO PMID:27531263
- Rims2 (regulating synaptic membrane exocytosis 2): ISO from CTD PMID:22941189
- Kif21a (kinesin family member 21A): ISO from CTD PMID:22941189
- Ckb (creatine kinase B): ISO from CTD PMID:2828370
- Khsrp (KH-type splicing regulatory protein): ISO from CTD PMID:22941189
- Insm1 (INSM transcriptional repressor 1): ISO from CTD PMID:23582323
- Tp53 (tumor protein p53): ISO from CTD PMID:22941188
- Atm (ATM serine/threonine kinase): susceptibility, ISO PMID:28642860
- Cdyl (chromodomain Y-like): ISO from CTD PMID:22941189
- Bcl2 (BCL2, apoptosis regulator): susceptibility, ISO PMID:26311051
- Mycl (MYCL proto-oncogene, bHLH transcription factor): ISO from CTD PMID:22941189
- Fat1 (FAT atypical cadherin 1): ISO PMID:31199602
- Pik3ca (phosphatidylinositol-4,5-bisphosphate 3-kinase, catalytic subunit alpha): ISO from ClinVar PMID:15016963
- Pten (phosphatase and tensin homolog): ISO from CTD PMID:22941188
- Hspa1a (heat shock protein family A (Hsp70) member 1A): disease progression, ISO PMID:22468780
- Crebbp (CREB binding lysine acetyltransferase): ISO from CTD PMID:22941188
- Ubxn11 (UBX domain protein 11): ISO from ClinVar
- Fgfr1 (Fibroblast growth factor receptor 1): ISO from CTD PMID:22941188
- Atrx (ATRX, chromatin remodeler): disease progression, ISO PMID:29748005; ISO PMID:31374064
- Ascl1 (achaete-scute family bHLH transcription factor 1): ISO from CTD PMID:26253517
- Tmem132d (transmembrane protein 132D): ISO from CTD PMID:22941189
- Hbb-b1 (hemoglobin, beta adult major chain): disease progression, ISO PMID:36106347
- B2m (beta-2 microglobulin): ISO from ClinVar PMID:26619011
- Col22a1 (collagen type XXII alpha 1 chain): ISO from CTD PMID:22941189
- Hspa1b (heat shock protein family A (Hsp70) member 1B): disease progression, ISO PMID:22468780
- Csf3 (colony stimulating factor 3): ISO from CTD PMID:9093707
- Ep300 (EP300 lysine acetyltransferase): ISO from CTD PMID:22941188
- Avp (arginine vasopressin): ISO from CTD PMID:2832203
- Trpa1 (transient receptor potential cation channel, subfamily A, member 1): ISO PMID:23219522
- Zdbf2 (zinc finger, DBF-type containing 2): ISO from CTD PMID:22941189
- Runx1t1 (RUNX1 partner transcriptional co-repressor 1): ISO from CTD PMID:22941189
- Lama3 (laminin subunit alpha 3): ISO PMID:12855645
